GO term: regulation of heart rate
Species: Xenopus tropicalis
Database: Gene Ontology annotations
Description: Any process that modulates the frequency or rate of heart contraction.
Identifier: GO:0002027
Synonyms: cardiac chronotropy; regulation of heart contraction rate; regulation of rate of heart contraction
Parent terms: is a regulation of heart contraction; is a regulation of biological quality
Child terms with annotated genes: negative regulation of heart rate (1); positive regulation of heart rate (1); regulation of heart rate by cardiac conduction (5)
Aspect: biological process
Evidence codes: IEA electronic annotation

Genes annotated directly (2):
- scn5a (sodium channel, voltage gated, type V alpha subunit): acts upstream of or within, IEA
- tnni3k (TNNI3 interacting kinase): acts upstream of or within, IEA

Further genes annotated to more specific terms (7):
adm, scn3b, kcne1, kcnh6, scn1b, kcnh2, pln
